# Early-onset Dementia

Organism: Homo sapiens
Source: PanelApp Australia gene panels (green: diagnostic grade; amber: borderline; red: low evidence)

This panel contains genes that cause frontotemporal dementia (FTD), Alzheimer's disease, other forms of dementia, and adult-onset cognitive decline. It is currently maintained by VCGS and RMH. The base panel (17/11/2019) was developed and used by the Melbourne Genomics Complex Neurology Flagship.

Genes on the panel (101):
- XK (X-linked Kx blood group antigen, Kell and VPS13A binding protein): green, (x-linked; McLeod syndrome with or without chronic granulomatous disease (MIM#300842)) PMID:12899725
- TIA1 (TIA1 cytotoxic granule associated RNA binding protein): amber, (other; Multisystem proteinopathy) PMID:36861178 PMID:29599744
- ATP7B (ATPase copper transporting beta): red, (unknown)
- ARSA (arylsulfatase A): green, (biallelic; Metachromatic leukodystrophy, MIM# 250100, adult-onset) PMID:29486463 PMID:26890752
- FUS (FUS DNA/RNA binding protein): green, (monoallelic; Amyotrophic lateral sclerosis 6, with or without frontotemporal dementia, MIM# 608030) PMID:32941707 PMID:32770214
- LRRK2 (leucine rich repeat kinase 2): green, (monoallelic)
- AARS2 (alanyl-tRNA synthetase 2, mitochondrial): green, (biallelic; leukoencephalopathy, progressive, with ovarian failure, MONDO:0014387) PMID:39853526 PMID:31099476
- HNRNPA2B1 (heterogeneous nuclear ribonucleoprotein A2/B1): amber, (monoallelic; Inclusion body myopathy with early-onset Paget disease with or without frontotemporal dementia 2 MIM#615422) PMID:23455423 PMID:30279180
- CHCHD10 (coiled-coil-helix-coiled-coil-helix domain containing 10): green, (monoallelic; Frontotemporal dementia and/or amyotrophic lateral sclerosis 2, MIM# 615911) PMID:24934289 PMID:31690696
- NR4A2 (nuclear receptor subfamily 4 group A member 2): red, (unknown)
- EPM2A (EPM2A glucan phosphatase, laforin): green, (biallelic; Epilepsy, progressive myoclonic 2A (Lafora) MIM#254780) PMID:12019207
- PSEN2 (presenilin 2): green, (monoallelic; Alzheimer disease-4 (MIM#606889)) PMID:22503161 PMID:20301340
- PRKCH (protein kinase C eta): red, (biallelic; Alzheimer disease, MONDO:0004975, PRKCH-related) PMID:40591711
- TBK1 (TANK binding kinase 1): green, (monoallelic; Frontotemporal dementia and/or amyotrophic lateral sclerosis 4, MIM# 616439) PMID:20301623
- SETX (senataxin): red, (unknown)
- TYROBP (transmembrane immune signaling adaptor TYROBP): green, (biallelic; Polycystic lipomembranous osteodysplasia with sclerosing leukoencephalopathy 1 (MIM#221770)) PMID:20301376
- CLN6 (CLN6 transmembrane ER protein): green, (biallelic; Ceroid lipofuscinosis, neuronal, Kufs type, adult onset MIM#204300) PMID:30561534
- GCH1 (GTP cyclohydrolase 1): red, (unknown)
- GRN (granulin precursor): green, (monoallelic; frontotemporal dementia and/or amyotrophic lateral sclerosis MONDO:0030923) PMID:20301545 PMID:17436289
- RBMX (RNA binding motif protein X-linked): amber, (x-linked; Amyotrophic lateral sclerosis MONDO:0004976, RBMX-related) PMID:39263607
- HTRA2 (HtrA serine peptidase 2): red, (unknown)
- NPC2 (NPC intracellular cholesterol transporter 2): green, (biallelic; Niemann-pick disease, type C2 MIM#607625) PMID:27792009 PMID:20525256
- NOTCH3 (notch receptor 3): green, (both monoallelic and biallelic (but biallelic mutations cause a more severe disease form); Cerebral arteriopathy with subcortical infarcts and leukoencephalopathy 1 125310) PMID:31960911
- COL4A1 (collagen type IV alpha 1 chain): green, (monoallelic; Brain small vessel disease 1 with or without ocular anomalies	MONDO:0008289; Microangiopathy and leukoencephalopathy, pontine, autosomal dominant	MONDO:0032814) PMID:35699195 PMID:37272523
- SQSTM1 (sequestosome 1): amber, (monoallelic; Frontotemporal dementia and/or amyotrophic lateral sclerosis 3 (MIM#616437)) PMID:22084127 PMID:22972638
- FTL (ferritin light chain): green, (monoallelic; Neurodegeneration with brain iron accumulation 3, MIM# 606159) PMID:11438811 PMID:18854324
- FIG4 (FIG4 phosphoinositide 5-phosphatase): red, (unknown)
- PPIA (peptidylprolyl isomerase A): red, (monoallelic; amyotrophic lateral sclerosis, MONDO:0004976, PPIA-associated) PMID:34972208
- ADAM17 (ADAM metallopeptidase domain 17): amber, (monoallelic; Alzheimer disease MONDO:0004975) PMID:29988083
- SPG21 (SPG21 abhydrolase domain containing, maspardin): green, (biallelic; Mast syndrome, MIM# 248900) PMID:14564668 PMID:24451228
- MAPT (microtubule associated protein tau): green, (monoallelic; Supranuclear palsy, progressive (MIM# 601104) AD; Supranuclear palsy, progressive atypical (MIM# 260540) AR) PMID:20838030 PMID:11220749
- PRNP (prion protein (Kanno blood group)): green, (monoallelic; Prion Disease (MIM#176640); Creutzfeldt-Jakob disease (MIM#123400)) PMID:27910931
- TREM2 (triggering receptor expressed on myeloid cells 2): green, (biallelic; Polycystic lipomembranous osteodysplasia with sclerosing leukoencephalopathy 2, MIM# 618193; {Alzhieimer disease 17, susceptibility to}, MIM# 615080) PMID:12080485 PMID:15883308
- TTR (transthyretin): green, (monoallelic; Amyloidosis, hereditary, transthyretin-related, MIM# 105210) PMID:20301373
- DCTN1 (dynactin subunit 1): green, (monoallelic; Perry syndrome, MONDO:0008201)
- TAF15 (TATA-box binding protein associated factor 15): amber, (monoallelic; Amyotrophic lateral sclerosis; Frontotemporal dementia) PMID:28889094
- COL4A2 (collagen type IV alpha 2 chain): amber, (monoallelic; Familial porencephaly MONDO:0020496) PMID:35699195 PMID:37272523
- PLA2G6 (phospholipase A2 group VI): green, (biallelic; Parkinson disease 14, autosomal recessive, MIM# 612953) PMID:25634434 PMID:26836416
- PANK2 (pantothenate kinase 2): green, (biallelic; Neurodegeneration with brain iron accumulation 1 (MIM#234200)) PMID:24600523 PMID:23447832
- SPART (spartin): red, (unknown)
- VPS35 (VPS35 retromer complex component): green, (monoallelic; {Parkinson disease 17} MIM#614203; Cognitive decline)
- FA2H (fatty acid 2-hydroxylase): red, (biallelic; Spastic paraplegia 35, autosomal recessive, MIM# 612319)
- CSF1R (colony stimulating factor 1 receptor): green, (unknown)
- HTRA1 (HtrA serine peptidase 1): green, (both monoallelic and biallelic; CARASIL syndrome MIM#600142; Cerebral arteriopathy, autosomal dominant, with subcortical infarcts and leukoencephalopathy, type 2 MIM#616779) PMID:29895533 PMID:26063658
- CP (ceruloplasmin): green, (biallelic; Hemosiderosis, systemic, due to aceruloplasminemia MIM#604290) PMID:7539672
- CYP27A1 (cytochrome P450 family 27 subfamily A member 1): green, (biallelic; Cerebrotendinous xanthomatosis, MIM# 213700)
- CHMP2B (charged multivesicular body protein 2B): green, (monoallelic; Frontotemporal dementia and/or amyotrophic lateral sclerosis 7 (MIM#600795; MONDO:0010936)) PMID:20301378 PMID:16041373
- POLG (DNA polymerase gamma, catalytic subunit): amber, (biallelic; Mitochondrial DNA depletion syndrome 4a	MONDO:0008758) PMID:15477547 PMID:14694057
- SARDH (sarcosine dehydrogenase): amber, (biallelic; Sarcosinemia MIM#268900; Disorders of serine, glycine or glycerate metabolism) PMID:22825317 PMID:27604308
- WDR45 (WD repeat domain 45): green, (x-linked; Neurodegeneration with brain iron accumulation 5 MIM#300894) PMID:23435086
- C19orf12 (chromosome 19 open reading frame 12): green, (both monoallelic and biallelic; Neurodegeneration with brain iron accumulation 4, MIM# 614298) PMID:23278385 PMID:21981780
- SPG11 (SPG11 vesicle trafficking associated, spatacsin): green, (biallelic; Spastic paraplegia 11, autosomal recessive MIM#604360; Charcot-Marie-Tooth disease, axonal, type 2X MIM#616668) PMID:27318863 PMID:28237315
- PRKN (parkin RBR E3 ubiquitin protein ligase): green, (biallelic; Parkinson disease, juvenile, type 2 MIM#600116)
- SOD1 (superoxide dismutase 1): red, (unknown)
- TREX1 (three prime repair exonuclease 1): green, (monoallelic; Retinal vasculopathy with cerebral leukoencephalopathy and systemic manifestations	MONDO:0008641) PMID:29380913 PMID:35699195
- GSN (gelsolin): red, (monoallelic; Amyloidosis, Finnish type MIM#105120)
- CAPRIN1 (cell cycle associated protein 1): green, (monoallelic; Childhood Dementia; Myoclonus-Ataxia) PMID:39878554
- VAPB (VAMP associated protein B and C): red, (unknown; Amyotrophic lateral sclerosis 8 MIM#608627; Spinal muscular atrophy, late-onset, Finkel type MIM#182980)
- CCNF (cyclin F): amber, (monoallelic; Frontotemporal dementia and/or amyotrophic lateral sclerosis 5, MIM# 619141) PMID:27080313
- GLA (galactosidase alpha): green, (x-linked; Fabry disease	MONDO:0010526) PMID:36927868 PMID:38254927
- NHLRC1 (NHL repeat containing E3 ubiquitin protein ligase 1): green, (biallelic; Epilepsy, progressive myoclonic 2B (Lafora Disease) MIM#254780) PMID:28556688 PMID:34117373
- DNMT1 (DNA methyltransferase 1): green, (monoallelic; Hereditary sensory neuropathy-deafness-dementia syndrome, MONDO:0013584)
- LRP10 (LDL receptor related protein 10): green, (monoallelic; Parkinson disease MONDO:0005180) PMID:36434476 PMID:33913039
- VCP (valosin containing protein): green, (monoallelic; Inclusion body myopathy with early-onset Paget disease and frontotemporal dementia 1 (MIM#167320); Frontotemporal dementia and/or amyotrophic lateral sclerosis ) PMID:15034582 PMID:30103325
- TUBA4A (tubulin alpha 4a): green, (monoallelic; Amyotrophic lateral sclerosis 22 with or without frontotemporal dementia, MIM# 616208) PMID:25374358 PMID:28069311
- NPC1 (NPC intracellular cholesterol transporter 1): green, (biallelic; Niemann-Pick disease, type C1 (MIM#257220; MONDO:0009757)) PMID:20301473 PMID:11182931
- ATP13A2 (ATPase cation transporting 13A2): green, (biallelic; Kufor-Rakeb syndrome, MIM# 606693)
- CST3 (cystatin C): green, (monoallelic; Cerebral amyloid angiopathy MIM#105150; Leukodystrophy, adult-onset, autosomal dominant, without amyloid angiopathy, MIM#621214) PMID:22435454 PMID:8866434
- ANXA11 (annexin A11): green, (monoallelic; amyotrophic lateral sclerosis type 23 MONDO:0027694) PMID:36458208 PMID:39755715
- SORBS2 (sorbin and SH3 domain containing 2): red, (monoallelic; familial Alzheimer disease MONDO:0100087, SORBS2-related) PMID:34099102 PMID:32808564
- TET2 (tet methylcytosine dioxygenase 2): red, (monoallelic; Dementia) PMID:32330418 PMID:31943063
- PSEN1 (presenilin 1): green, (monoallelic; Alzheimer disease, type 3 (MIM#607822; MONDO:0011913)) PMID:22503161 PMID:20301340
- VPS13C (vacuolar protein sorting 13 homolog C): green, (biallelic; autosomal recessive early-onset Parkinson disease 23	MONDO:0014796) PMID:33579389 PMID:37330543
- TH (tyrosine hydroxylase): red, (biallelic; Segawa syndrome, recessive MIM#605407)
- SORL1 (sortilin related receptor 1): amber, (monoallelic; Alzheimer disease, MONDO:0004975, SORL1-related) PMID:27026413 PMID:39226352
- SNCA (synuclein alpha): green, (monoallelic; Dementia, Lewy body (MIM#127750); Parkinson disease 1 (MIM#168601)) PMID:32849182 PMID:26858591
- KIF5A (kinesin family member 5A): amber, (monoallelic; Amyotrophic lateral sclerosis, susceptibility to, 25 MONDO:0060670) PMID:33077544 PMID:36604770
- PARK7 (Parkinsonism associated deglycase): green, (biallelic)
- OPTN (optineurin): green, (both monoallelic and biallelic; Amyotrophic lateral sclerosis 12 with or without frontotemporal dementia (MIM#613435)) PMID:31838784 PMID:20428114
- MATR3 (matrin 3): amber, (monoallelic; Amyotrophic lateral sclerosis 21 MIM#606070; frontotemporal dementia) PMID:24686783 PMID:30015619
- ANG (angiogenin): red, (unknown)
- APOE (apolipoprotein E): amber, (monoallelic; Alzheimer disease 2, MIM# 104310)
- UCHL1 (ubiquitin C-terminal hydrolase L1): red, (unknown)
- STUB1 (STIP1 homology and U-box containing protein 1): green, (both monoallelic and biallelic; Spinocerebellar ataxia 48 MIM#618093; cognitive impairment) PMID:32713943
- SNCB (synuclein beta): red, (monoallelic; Dementia, Lewy body, MIM#127750) PMID:15365127 PMID:20697047
- SLC9A6 (solute carrier family 9 member A6): green, (x-linked; Neurodegenerative disorder, X-linked, female-restricted, with parkinsonism and cognitive impairement, MIM#	301142) PMID:35198730 PMID:39810750
- DNAJC5 (DnaJ heat shock protein family (Hsp40) member C5): green, (monoallelic; Ceroid lipofuscinosis, neuronal, 4 (Kufs type), MONDO:0008083) PMID:22978711 PMID:21820099
- CYLD (CYLD lysine 63 deubiquitinase): amber, (monoallelic; Frontotemporal dementia and/or amytrophic lateral sclerosis 8, MIM# 619132) PMID:32185393
- VPS13A (vacuolar protein sorting 13 homolog A): green, (biallelic; Choreoacanthocytosis MIM#200150)
- UBQLN2 (ubiquilin 2): green, (x-linked; Amyotrophic lateral sclerosis 15, with or without frontotemporal dementia (MIM#300857)) PMID:20301623 PMID:31319884
- CTSF (cathepsin F): green, (biallelic; Ceroid lipofuscinosis, neuronal, 13, Kufs type	615362) PMID:27668283
- GBA1 (glucosylceramidase beta 1): amber, (other; {Lewy body dementia, susceptibility to} (MIM# 127750)) PMID:23588557 PMID:32439597
- ALS2 (alsin Rho guanine nucleotide exchange factor ALS2): red, (unknown)
- ITM2B (integral membrane protein 2B): green, (monoallelic; Cerebral amyloid angiopathy MONDO:0005620) PMID:10391242 PMID:10781099
- ABCD1 (ATP binding cassette subfamily D member 1): green, (x-linked; X-linked cerebral adrenoleukodystrophy, MONDO:0010247) PMID:41094371 PMID:40256457
- HNRNPA1 (heterogeneous nuclear ribonucleoprotein A1): amber, (monoallelic; Inclusion body myopathy with early-onset Paget disease without frontotemporal dementia 3 MIM#615424; Amyotrophic lateral sclerosis 20 MIM#615426) PMID:24612671 PMID:24119545
- ARHGEF15 (Rho guanine nucleotide exchange factor 15): green, (monoallelic; brain small vessel disease 5 with osteoporosis MONDO:0979880) PMID:36929019
- PINK1 (PTEN induced kinase 1): green, (biallelic)
- RNF216 (ring finger protein 216): green, (biallelic; Cerebellar ataxia and hypogonadotropic hypogonadism MIM#212840) PMID:23656588 PMID:25841028
- APP (amyloid beta precursor protein): green, (monoallelic; Alzheimer disease MONDO:0007088) PMID:20301340 PMID:1671712
- TARDBP (TAR DNA binding protein): green, (both monoallelic and biallelic; Amyotrophic lateral sclerosis 10, with or without FTD (MIM#612069)) PMID:20301761 PMID:21803454

Parent terms: is a Neurology and neurodevelopmental disorders
